salicylic acid catabolic process
Arabidopsis thaliana, Gene Ontology annotations

The chemical reactions and pathways resulting in the breakdown of salicylic acid (2-hydroxybenzoic acid), a derivative of benzoic acid.

Identifier: GO:0046244
Synonyms: salicylic acid breakdown; salicylic acid catabolism; salicylic acid degradation
Parent terms: is a salicylic acid metabolic process; is a phenol-containing compound catabolic process; is a monocarboxylic acid catabolic process
Aspect: biological process
Evidence codes: IDA direct assay; IMP mutant phenotype; ISS sequence or structural similarity

Genes annotated directly (4):
- AT4G10500 (2-oxoglutarate (2OG) and Fe(II)-dependent oxygenase superfamily protein): involved in, IDA PMID:23959884
- DMR6 (2-oxoglutarate (2OG) and Fe(II)-dependent oxygenase superfamily protein): involved in, ISS
- PAL1 (PHE ammonia lyase 1): acts upstream of or within, IMP PMID:20566705
- AT4G10490 (2-oxoglutarate (2OG) and Fe(II)-dependent oxygenase superfamily protein): involved in, ISS
